Organism: Candida tropicalis MYA-3404
Source: Gene Ontology annotations
Aspect: molecular function
Evidence codes: IEA electronic annotation

Genes annotated directly: enables, IEA (9):
- CTRG_04767 (uncharacterized protein)
- CTRG_05855 (uncharacterized protein)
- CTRG_05862 (uncharacterized protein)
- CTRG_02658 (uncharacterized protein)
- YHB5 (Yhb5p)
- CTRG_01406 (uncharacterized protein)
- CTRG_02659 (uncharacterized protein)
- ALK8 (Alk8p)
- DIT2 (putative cytochrome)

GO term: oxygen binding
Binding to oxygen (O2).
Identifier: GO:0019825
Parent terms: is a small molecule binding
